Organism: Homo sapiens
Source: DoRothEA, low-confidence levels D and E
Confidence scale: A (highest, curated) to E (lowest, predicted from motifs or co-expression)

Confidence E, positive mode of regulation (508):
AASS, ABAT, ABCA5, ABCA6, ABCA9, ABHD17C, ACACB, ACADL, ACR, ACSM2B, ACSM3, ACSM5, ADAMTS15, ADARB2, ADCY2, ADCY5, ADCYAP1R1, ADD1, ADGRF5, ADH1B, ADHFE1, ADPRS, ADRA1B, ADRA2B, ADRA2C,
AFF2, AFF3, AGFG2, AGTR1, AKNA, ALDH18A1, ALDH1L1, ALDH2, ALDH6A1, ALKAL2, ALOX15B, AMY2B, ANGPT4, ANGPTL1, ANKS1A, ANPEP, ANTXR2, ANTXRL, AOX1, APBB2, APCDD1, APOL3, AQP7, ARF4, ARFGAP2,
ARHGAP10, ARHGAP6, ARMC12, ARRDC2, ARSK, ASB13, ASCC1, ATOH8, ATOSA, ATP1A2, BAIAP2, BCAT2, BMAL2, BTNL3, BTNL8, BTNL9, C14orf180, C16orf86, C1orf21, C5, C6, CA13, CAB39L, CACNA1H, CACNA1I,
CACNB2, CALCOCO2, CARNMT1, CASP1, CASTOR1, CAV1, CAVIN2, CBS, CBX7, CCDC178, CCDC188, CCDC68, CCN5, CCND3, CD300LG, CD44, CDH20, CDKN1C, CELF2, CES4A, CFLAR, CHST3, CHST7, CILP, CKAP4,
CKB, CLMN, CLTCL1, CNR1, CNTFR, CNTNAP3B, COL5A3, COQ10A, CORO6, CPAMD8, CPM, CRISPLD2, CSPG4, CTTNBP2, CYP4A11, CYP4A22, CYP4B1, CYP4Z1, DAAM2, DCTPP1, DENND3, DENND6A, DGCR6, DGKG, DHRS12,
DHTKD1, DIO3, DIRC3, DKK1, DNAJC5G, DOCK9, DYNC1I1, DYNC2H1, EEF2K, EFEMP1, EFHD1, EIF4E, ELN, EMILIN3, EMP2, EPAS1, EPHA4, EPHB6, ETNK2, EVA1A, EVA1C, EXTL1, EZH1, F3, FAM107A,
FAM107B, FAM153A, FAM153B, FAM153CP, FAM221A, FAXDC2, FBXL7, FBXO31, FBXO32, FGF22, FIBIN, FJX1, FKBP5, FLVCR2, FMC1, FMO2, FMO5, FOXO1, FXYD1, FZD4, GALNT1, GALNT15, GALNT17, GARS1, GATA2,
GCDH, GDF10, GFOD1, GGT5, GLP2R, GOLGA7B, GPBAR1, GPC4, GPIHBP1, GPR17, GPX3, GREB1L, GSN, GTF2IRD2B, HAND2, HAPLN2, HIF1A, HM13, HOGA1, HPCAL4, HPR, HPRT1, HRC, HRCT1, HS6ST3,
HSPA5, HSPB6, HSPE1, ICA1L, IGFBP5, IGFBP6, IL16, IL32, ING5, INMT, INPP5A, INPP5K, INSR, IP6K3, IRAK3, ITGA10, IZUMO4, JADE1, JAK2, JPH2, JPT1, KCNA5, KCNB1, KCNH2, KCNIP3,
KDELR2, KIAA1217, KIF17, KLF15, KLF9, KLHL26, LAMA2, LAMB1, LAMB2, LAP3, LAPTM4B, LCN10, LCN6, LDB3, LDHD, LDLRAD2, LGI4, LGR6, LIFR, LIMS2, LITAF, LMNB2, LMO3, LMOD1, LNX1,
LONRF1, LPIN3, LRP1B, MAMDC2, MAN2B2, MAOA, MAP1B, MAP2K3, MAP3K6, MARCHF3, MATN3, MCCC1, MERTK, METTL24, MEX3A, MFGE8, MIMS1, MLXIPL, MLYCD, MPP2, MPP3, MRPL17, MSANTD3, MT3, MTMR14,
MTMR4, MTSS1, MYL3, MYO7B, NCOA3, NDRG2, NECAB3, NEK6, NEXN, NHERF2, NID1, NKD1, NOPCHAP1, NOTCH4, NPR1, NRBP2, NRG2, NTRK3, NUDT16, OBSL1, OLAH, OLFM1, OMD, OSR2, PAK3,
PALLD, PANX1, PAPLN, PCDH19, PDE2A, PDIA3, PDK4, PDZRN4, PEAR1, PER1, PHYHD1, PICK1, PID1, PIK3R1, PKHD1L1, PLA2G5, PLAAT5, PLAU, PLCXD3, PLEKHF1, PLIN4, PLIN5, PLXNB1, PNMT, PNPLA7,
POLE, PPARG, PPIL1, PPM1K, PPM1L, PPP1R12C, PPP1R14A, PPP1R16B, PPP1R1B, PRCD, PRDM11, PRELP, PRKAG2, PRODH, PRX, PTH1R, PTPRB, PTPRG, PTPRM, PTPRS, PUM3, PYCR1, RAB38, RAB40A, RAI2,
RAMP2, RANBP3L, RAPGEF3, RASAL2, RASGRP2, RASL10B, RASL11A, RASSF4, RCAN2, RCC2, RELB, RERE, REXO2, RGR, RHBDF1, RHOB, RIPOR3, RNF115, RNF125, RNF157, RNF19B, RPGR, RPS6KA2, RRAS, RUNX1,
RXRA, SAMHD1, SCN3A, SCN4A, SCN7A, SCNN1B, SDR9C7, SEC24D, SELENBP1, SERP1, SERPINE2, SESN1, SFRP5, SFT2D1, SGF29, SH3D19, SH3PXD2B, SHISA6, SKOR1, SLC16A1, SLC16A12, SLC1A7, SLC24A4, SLC25A18, SLC25A42,
SLC29A2, SLC35F1, SLC38A11, SLC43A1, SLC45A1, SLC48A1, SLC4A3, SLC66A1LP, SMARCD2, SMOC1, SMTNL2, SNAI2, SNTA1, SOAT2, SORBS1, SOX13, SOX4, SPAAR, SPARCL1, SPATA6, SPEG, SPHK2, SPOCK1, SRPX, SSH2,
ST6GALNAC1, STARD8, STEAP1, STK17A, STOX1, STT3A, SUN2, SUSD5, SUV39H1, SYBU, SYCE2, SYN2, SYN3, SYNPO2, SYTL4, TACC1, TAL1, TARS1, TBX15, TCAP, TCEAL1, TCEAL3, TCEAL4, TENT5B, TGFBI,
TGFBR3, THRA, TIFA, TIMP3, TIMP4, TINAGL1, TLDC2, TLE3, TLN2, TMED9, TMEM100, TMEM132C, TMEM150C, TMEM204, TMEM213, TMEM217, TMEM252, TMEM59L, TMIGD3, TMT1A, TNS1, TNS2, TOB2, TOGARAM2, TOX2,
TPM1, TPO, TRAF3, TRARG1, TRHDE, TRNP1, TSC22D3, TSKU, TSPAN14, TSPAN8, TSPYL2, TTLL6, TUBB, UCHL3, USHBP1, USP54, VCP, VIPR1, VIT, VWF, VXN, WASF3, WDR19, WNT6, YPEL1,
ZBTB16, ZBTB8A, ZFP69B, ZHX3, ZNF25, ZNF362, ZNRF2, ZP1

Transcription factor: HIF3A (hypoxia inducible factor 3 subunit alpha)
